Set: neuropeptide signaling pathway (GO:0007218)
Species: Caenorhabditis elegans
Database: WormEnrichr library GO Biological Process GeneRIF
Set type: genes linked to the term through PubMed papers that mention both

Genes (52):
srh-234 ntc-1 ncs-1 npr-22 npr-17 nlp-7 ins-7 nmur-2 lury-1 cup-4 crim-1 osm-9 cep-1 pdfr-1 crh-1 glr-1 flp-11 atg-18 pdf-1 srb-13 ocr-2 nlp-12 mua-3 npr-2 unc-31
exp-1 ntr-1 nhr-8 rheb-1 npr-1 skn-1 lon-2 daf-16 nlp-40 unc-73 aptf-1 ceh-28 daf-12 daf-7 pkc-2 rict-1 dpy-17 hid-1 cmk-1 arl-1 gcy-35 daf-28 dop-1 npr-9 nhr-69
vps-50 dbl-1
